Gene set: cellular response to vascular endothelial growth factor stimulus
Species: Homo sapiens
Database: Harmonizome dataset GO Biological Process Annotations
Description: Any process that results in a change in state or activity of a cell (in terms of movement, secretion, enzyme production, gene expression, etc.) as a result of a vascular endothelial growth factor stimulus. (Gene Ontology, GO_0035924)
Link: http://amigo.geneontology.org/amigo/term/GO:0035924
Set type: biological process
Association: gene-biological process associations from curated gene annotations
Measurement: association by literature curation

Genes (21):
- FLT1 (fms related receptor tyrosine kinase 1)
- NOTCH1 (notch receptor 1)
- ERN1 (endoplasmic reticulum to nucleus signaling 1)
- FLT4 (fms related receptor tyrosine kinase 4)
- RAMP2 (receptor activity modifying protein 2)
- NR4A1 (nuclear receptor subfamily 4 group A member 1)
- DAB2IP (DAB2 interacting protein)
- VEGFA (vascular endothelial growth factor A)
- ITGB1BP1 (integrin subunit beta 1 binding protein 1)
- MAPKAPK2 (MAPK activated protein kinase 2)
- HSPB1 (heat shock protein family B (small) member 1)
- MT1G (metallothionein 1G)
- EGR3 (early growth response 3)
- NRP1 (neuropilin 1)
- KDR (kinase insert domain receptor)
- PRKD1 (protein kinase D1)
- MAPK14 (mitogen-activated protein kinase 14)
- GAS1 (growth arrest specific 1)
- PRKD2 (protein kinase D2)
- DLL4 (delta like canonical Notch ligand 4)
- VCAM1 (vascular cell adhesion molecule 1)
